PMC7886705-JEV2-10-e12057-s004.xlsx-Suppl Table Biotin Pull-down-Gene Names
Homo sapiens, Enrichr library Rummagene signatures

Study: PMC7886705
Set type: gene sets mined from supplementary tables of open-access papers
Resource: https://rummagene.com/

Labelled down (314):
LGALS3, CR1, BPGM, CA1, GLIPR2, PNP, STRADB, ANXA11, YWHAQ, RP2, GNAI2, AKR7A2, RUVBL1, SKP1, APRT, ACP1, HBZ, VCP, CYBRD1, AKR7L, RAD23A, HBQ1, AKR7A3, PPP2R1A, CD44,
YKT6, SELENBP1, TMEM63B, GCA, PSMD11, UBE2L5, ENO1, TPI1, PCBP1, CCS, HPRT1, PIP4K2A, CCT3, OXSR1, RALA, GNAQ, BCAM, ERMAP, GYPC, UBAC1, UBA1, SEMA7A, BLVRA, EIF4A1, PSMD7,
CORO7, AQP1, TAOK3, CPNE1, SEC14L4, PAFAH1B3, RNF123, FLOT1, GSR, RAN, PSME1, NECTIN1, XPO7, ANXA5, ANKFY1, ALAD, YWHAB, AP2M1, SLC2A1, TMC6, ADD1, RAB5C, HBA2, HSP90AA1, RAP1BL,
RAB1C, PSMD1, GDI2, ACAT2, RELL1, CYB5R3, PSMF1, RAP1A, KPNB1, PPP2R1B, FN3K, PITHD1, RRM1, CDK2, USP5, AK1, APOE, ATIC, PSMA5, RTCA, HMBS, NSF, MDH1, GFUS, LDHB,
PEF1, C2CD5, PSMC6, ACSL4, GUK1, RAB7A, EPB41L2, PRDX1, HBE1, MTAP, PGK1, LRRC57, ANK1, KEL, RAB8B, DIAPH1, DARS1, RDX, DNAJA4, CDC42, RAB1A, TGM2, CLTC, S100A6, FIBP,
S100A4, DTD1, OLA1, HAGH, AP2A1, CA3, NME1, PRPS1, CLU, GNB1, PLSCR1, ANXA1, F11R, ART4, G6PD, RAP2B, YWHAZ, RAB10, COASY, CAT, CAND1, UBE2L3, PSMC2, SOD1, GAPDH,
IPO11, THG1L, PSMD6, FLOT2, YOD1, RAB35, TXNL1, PA2G4, CARM1, WBP2, CNP, CD55, HGS, SPTA1, HBA1, ANXA4, ADSL, PSMC5, PSMD3, GSTO1, CD59, GMPPA, INSR, PAFAH1B2, PPME1,
PSMD2, IPO7, CRLF3, SNCA, SLC14A1, CUL3, UBE2O, CCT4, CFL1, PDCD6IP, BROX, GAPVD1, RAB1B, TCP1, SLC29A1, ALDOA, DAAM1, CA2, CAPNS1, HSPA8, EPB42, PGM2L1, RAB14, GNB2, MSN,
FSCN1, TALDO1, CCT7, ENG, PEBP1, ARHGAP1, RIC8A, APEH, GMPR, YWHAE, HBB, STIP1, HSPA4, MCTS1, PACSIN2, UBR4, ABCB6, PSMC1, SMIM1, HBD, DNM2, CCT2, UROD, GCLC, ATP6V1A,
PGD, PSMC4, AP2B1, MPP1, CBR1, XPO1, TKT, TTLL12, CR1L, MTHFD1, PARK7, ARHGDIA, RNH1, EPB41, GET3, PSMC3, CD47, HSP90AA4P, DDI2, PRDX2, FAM114A2, NAPA, PCMT1, GCLM, PITPNA,
PAICS, ALDH1A1, SLC40A1, PGM2, CLN3, RUVBL2, GLO1, ATP7A, RAP1B, KRAS, ICAM4, OTUB1, PGLS, SPTB, SRI, ANXA7, GNAS, SCFD1, ARF6, GNA13, RAB8A, BLVRB, SDCBP, C3, GPX1,
CLIC1, ACLY, ATP2B4, COPS5, RAB21, AGO2, ABHD14B, PTPA, PRDX6, PSMD13, RAB5B, CCT5, PSMD12, MPST, CSE1L, STOM, TSG101, HSPA1A, FBXO7, PSMD9, CAPN1, PKLR, SLC4A1, LXN, FERMT3,
PPIA, CCT6A, TSN, CPNE3, RANBP1, COPS2, ACHE, HEBP1, USP14, HSPB1, PFKL, CCT8, GSTT1, PSMD5
